PMC2848307__F1
Homo sapiens, Harmonizome dataset PFOCR Pathway Figure Associations 2024

Survival pathways with their cross-talk and immune regulatory mechanisms are shown in this pictorial representation of the Reed-Sternberg (R-S) cell (Pathway Figure Optical Character Recognition, )

Study: PMC2848307
Link: https://pfocr.wikipathways.org/figures/PMC2848307__F1.html
Set type: pathway
Association: protein-pathway associations extracted from figures in published literature
Measurement: association by literature curation

Genes (8):
- CD40 (CD40 molecule)
- CDA (cytidine deaminase)
- IL6 (interleukin 6)
- MTOR (mechanistic target of rapamycin kinase)
- MYC (MYC proto-oncogene, bHLH transcription factor)
- PLD1 (phospholipase D1)
- SRC (SRC proto-oncogene, non-receptor tyrosine kinase)
- STAT3 (signal transducer and activator of transcription 3)
